Organism: Bos taurus
Source: Gene Ontology annotations
Aspect: cellular component
Evidence codes: IEA electronic annotation

Genes annotated directly (1):
- SIN3B (SIN3 transcription regulator family member B): located in, IEA

GO term: Y chromosome
The sex chromosome present in males of species in which the male is the heterogametic sex; generally, the sex chromosome that pairs with the X chromosome in the heterogametic sex. The Y chromosome is absent from the cells of females and present in one copy in the somatic cells of males.
Identifier: GO:0000806
Parent terms: is a sex chromosome
